# Mitochondrial contact site and cristae organizing system subunits (MICOS)

Organism: Drosophila melanogaster
Source: FlyBase gene groups

Micos complex - mic10a testis-specific variant (MICOS-C10A) (5):
Chchd3 Mic26-27 QIL1 CG12479 Mitofilin

Micos complex - mic10c testis-specific variant (MICOS-C10C) (5):
Chchd3, Mic26-27, CG13564, QIL1, Mitofilin

Micos complex - mic10b variant (MICOS-C10B) (5):
Mic26-27, Mitofilin, Chchd3, CG41128, QIL1

Identifier: FBgg0001942
Parent terms: subgroup of Mitochondrial intermembrane space bridging complex subunits (MIB)
Child terms with annotated genes: Micos complex - mic10a testis-specific variant (MICOS-C10A) (5); Micos complex - mic10c testis-specific variant (MICOS-C10C) (5); Micos complex - mic10b variant (MICOS-C10B) (5)
